Organism: Homo sapiens
Source: Gene Ontology annotations
Aspect: molecular function
Evidence codes: IDA direct assay; TAS traceable author statement

Genes annotated directly (5):
- PITPNA (phosphatidylinositol transfer protein alpha): enables, TAS PMID:22822086
- SFTPD (surfactant protein D): enables, IDA PMID:19265061
- PLTP (phospholipid transfer protein): enables, IDA PMID:9132017
- PITPNC1 (phosphatidylinositol transfer protein cytoplasmic 1): enables, IDA PMID:22822086
- ANXA13 (annexin A13): enables, IDA PMID:15813707; IDA PMID:27676605

Further genes annotated to more specific terms (14):
STOML2 PLEKHN1 ATP8B1 OPA1 MME GSDMB IRGM GSDMD RPE65 UCP1 UQCC3 GSDME NME4 SPATA18

GO term: phosphatidylglycerol binding
Binding to phosphatidylglycerol.
Identifier: GO:1901611
Parent terms: is a phospholipid binding; is a anion binding
Child terms with annotated genes: cardiolipin binding (14)
